# regulation of myofibroblast cell apoptotic process (GO:1904520)

Organism: Rattus norvegicus
Source: miEAA, GO Annotations indirect mature

microRNAs (8):
- rno-miR-192-5p
- rno-miR-429
- rno-miR-215
- rno-miR-141-3p
- rno-miR-200c-3p
- rno-miR-200a-3p
- rno-miR-9a-5p
- rno-miR-200b-3p
